Organism: Candida albicans SC5314
Source: Gene Ontology annotations
Aspect: biological process
Evidence codes: IBA biological aspect of ancestor

Genes annotated directly (1):
- MDM10 (Mdm10p): involved in, IBA

Further genes annotated to more specific terms (1):
- DNM1 (dynamin-related GTPase)

GO term: establishment of mitochondrion localization
The directed movement of the mitochondrion to a specific location.
Identifier: GO:0051654
Synonyms: establishment of mitochondria localization; establishment of mitochondrion localisation; mitochondria positioning; mitochondrial migration; mitochondrion positioning
Parent terms: is a mitochondrion localization; is a establishment of organelle localization
Child terms with annotated genes: establishment of mitochondrion localization, microtubule-mediated (1)
